Organism: Rattus norvegicus
Source: Gene Ontology annotations
Aspect: molecular function
Evidence codes: IBA biological aspect of ancestor; IDA direct assay; IEA electronic annotation; ISO sequence orthology

Genes annotated directly (2):
- Acyp2: enables, IDA PMID:1647162; IEA; IBA; ISO
- Acyp1: enables, IEA

GO term: acylphosphatase activity
Catalysis of the reaction: an acyl phosphate + H2O = a carboxylate + phosphate.
Identifier: GO:0003998
Parent terms: is a pyrophosphatase activity
